Organism: Danio rerio
Source: Alliance of Genome Resources disease annotations
Evidence codes: IEA electronic annotation

Associated genes (44):
- pdgfra (platelet-derived growth factor receptor, alpha polypeptide): implicated via orthology, IEA based on PDGFRA (Hsa)
- gata2b (GATA binding protein 2b): implicated via orthology, IEA based on GATA2 (Hsa)
- nsd3 (nuclear receptor binding SET domain protein 3): implicated via orthology, IEA based on NSD3 (Hsa)
- ugt1b7 (UDP glucuronosyltransferase 1 family, polypeptide B7): implicated via orthology, IEA based on UGT1A1 (Hsa)
- meis1b (Meis homeobox 1 b): implicated via orthology, IEA based on CUP9 (Sce)
- cbx7b (chromobox 7b): implicated via orthology, IEA based on CBX7 (Hsa)
- ifng1 (interferon gamma 1): implicated via orthology, IEA based on IFNG (Hsa)
- igfbp3 (insulin like growth factor binding protein 3): marker via orthology, IEA based on IGFBP3 (Hsa)
- mn1b (MN1 proto-oncogene, transcriptional regulator b): implicated via orthology, IEA based on MN1 (Hsa)
- erg (ETS transcription factor ERG): implicated via orthology, IEA based on ERG (Hsa)
- srsf1a (serine and arginine rich splicing factor 1a): marker via orthology, IEA based on SRSF1 (Hsa)
- gstm.1 (glutathione S-transferase mu, tandem duplicate 1): implicated via orthology, IEA based on GSTM1 (Hsa)
- meis2a (Meis homeobox 2a): implicated via orthology, IEA based on CUP9 (Sce)
- ugt1b4 (UDP glucuronosyltransferase 1 family, polypeptide B4): implicated via orthology, IEA based on UGT1A1 (Hsa)
- ifng1r (interferon gamma related): implicated via orthology, IEA based on IFNG (Hsa)
- ugt1a4 (UDP glucuronosyltransferase 1 family, polypeptide A4): implicated via orthology, IEA based on UGT1A1 (Hsa)
- csf3b (colony stimulating factor 3 (granulocyte) b): marker via orthology, IEA based on CSF3 (Hsa)
- camlg (calcium modulating ligand): marker via orthology, IEA based on CAMLG (Hsa)
- gata2a (GATA binding protein 2a): implicated via orthology, IEA based on GATA2 (Hsa)
- meis3: implicated via orthology, IEA based on CUP9 (Sce)
- meis1a (Meis homeobox 1 a): implicated via orthology, IEA based on CUP9 (Sce)
- ugt1b1 (UDP glucuronosyltransferase 1 family, polypeptide B1): implicated via orthology, IEA based on UGT1A1 (Hsa)
- fgfr1a (fibroblast growth factor receptor 1a): implicated via orthology, IEA based on FGFR1 (Hsa)
- pknox1.1 (pbx/knotted 1 homeobox 1.1): implicated via orthology, IEA based on CUP9 (Sce)
- gstm.2 (glutathione S-transferase mu tandem duplicate 2): implicated via orthology, IEA based on GSTM1 (Hsa)
- mpl (MPL proto-oncogene, thrombopoietin receptor): marker via orthology, IEA based on MPL (Hsa)
- ugt1a7 (UDP glucuronosyltransferase 1 family, polypeptide A7): implicated via orthology, IEA based on UGT1A1 (Hsa)
- ugt1b5 (UDP glucuronosyltransferase 1 family, polypeptide B5): implicated via orthology, IEA based on UGT1A1 (Hsa)
- pecam1a (platelet and endothelial cell adhesion molecule 1a): marker via orthology, IEA based on PECAM1 (Hsa)
- ugt1b2 (UDP glucuronosyltransferase 1 family, polypeptide B2): implicated via orthology, IEA based on UGT1A1 (Hsa)
- gstp1.2 (glutathione S-transferase pi 1.2): implicated via orthology, IEA based on GSTP1 (Hsa)
- gstp1.1 (glutathione S-transferase pi 1.1): implicated via orthology, IEA based on GSTP1 (Hsa)
- gstt1a (glutathione S-transferase theta 1a): implicated via orthology, IEA based on GSTT1 (Hsa)
- mn1a (MN1 proto-oncogene, transcriptional regulator a): implicated via orthology, IEA based on MN1 (Hsa)
- pecam1b (platelet and endothelial cell adhesion molecule 1b): marker via orthology, IEA based on PECAM1 (Hsa)
- srsf1b (serine and arginine rich splicing factor 1b): marker via orthology, IEA based on SRSF1 (Hsa)
- pknox2 (pbx/knotted 1 homeobox 2): implicated via orthology, IEA based on CUP9 (Sce)
- gstt1b (glutathione S-transferase theta 1b): implicated via orthology, IEA based on GSTT1 (Hsa)
- csf3a (colony stimulating factor 3 (granulocyte) a): marker via orthology, IEA based on CSF3 (Hsa)
- fgfr1b (fibroblast growth factor receptor 1b): implicated via orthology, IEA based on FGFR1 (Hsa)
- pknox1.2 (pbx/knotted 1 homeobox 1.2): implicated via orthology, IEA based on CUP9 (Sce)
- ugt1a5 (UDP glucuronosyltransferase 1 family, polypeptide A5): implicated via orthology, IEA based on UGT1A1 (Hsa)
- cbx7a (chromobox 7a): implicated via orthology, IEA based on CBX7 (Hsa)
- ugt1b3 (UDP glucuronosyltransferase 1 family, polypeptide B3): implicated via orthology, IEA based on UGT1A1 (Hsa)

Further genes annotated to more specific terms (229):
cflara, si:rp71-1f1.5, ephx1, mhc2dab, zbtb16b, vegfab, si:ch73-54f23.4, sh3gl1b, ncstn, anapc2, hoxa9b, irf8, ccl38.6, tert, cd36, cd86, fgfr3, dnmt3bb.1, hoxa9a, fermt3b, fanca, nqo1, calr3a, gpx1b, mhc2d8.45b1,
ccna1, mycb, si:dkey-78a14.5, mtrr, si:dkey-30c15.12, nsd1b, cyp3c1, zgc:123107, ncam1b, tgfb1b, srsf2a, dnmt1, cyp1a, idh2, kras, ccl38.1, srsf4, chordc1b, si:dkey-219e21.2, mdm2, gsr, zgc:103601, si:ch211-226m16.2, e2f1, itgav,
npm1b, kdm6al, bcl2b, si:dkey-91m11.5, casp6b.1, f3a, mllt10, mybl2a, bcl2l1, cdkn1ba, btg1, ccr11.1, tp53, nf1a, si:zfos-411a11.2, chordc1a, fermt3a, kmt2e, akap12a, abl1, socs1a, ace, nsd1a, stat5a, prpf8,
gata1a, abcc3, cyp3c4, ptpn11b, sipa1, casp6b.2, mhc2dbb, mrtfab, socs1b, gmps, cdh1, cyp3c3, sh2b3, cebpa, ccr2, abcg2a, plcb1l, sncb, samhd1a, fadd, si:busm1-194e12.8, smad4a, cyp3a65, kitb, il1b,
il6, abcg2d, idh1, csf3r, gfi1ab, cdkn2, dnmt3ab, cbfb, abcc2, zbtb16a, si:dkey-78a14.4, sod2, cxcr4b, stat5b, crebbpb, zfp91, ephx5, usp15, npm1a, bcl2l10, ezh2, fas, ccnd1, gpia, cdkn1bb,
kmt2a, cd28, sh3gl1a, calr, il10, mhc2dcb, brd7, senp7b, ercc1, etv6, cyp2y3, smad4b, jak2b, picalma, jak3, mir150, runx1, gab2, cd40, cfhl5, tyms, ercc2, bmi1b, sall4, dnmt3bb.3,
cbl, gfi1aa, tcn2, itgb3a, bcl2a, abcb4, vegfaa, fancc, ncam1a, casp6a, crebbpa, dnmt3aa, bcr, myca, spi1a, cxcr4a, ier2a, zgc:101040, akap12b, raraa, mrtfaa, crkl, kat6a, hmox1b, bmi1a,
zrsr2, ncoa2, plat, mhc2dga, rarab, picalmb, srsf2b, mhc2dgb, asxl1, flt3, akt1, kita, arid4a, ptpn11a, faslg, tgfb1a, cfhl2, tfpi2, jak2a, gpib, f3b, xrcc1, phf6, agt, ier2b,
gfi1b, si:ch211-114c12.5, spi1b, nf1b, chic2, mhc2daa, fermt2, mthfr, tfr2, hmox1a, lpp, acsl6, gpx1a, dnmt3ba, il1fma, nup214, zgc:194990, erbb3b, erbb3a, itgb3b, gata1b, dnmt3bb.2, tet2, dlec1, mybl2b,
nras, plcb1, hes1, klf1

Disease: myeloid leukemia
A leukemia that is located in myeloid tissue.
Identifier: DOID:8692
Synonyms: Granulocytic Leukemia; granulocytic leukemias; leukaemia myelogenous; Myelocytic Leukemia; Myelocytic Leukemias; Myelogenous Leukemia
Parent terms: is a leukemia
Child terms with annotated genes: juvenile myelomonocytic leukemia (9); atypical chronic myeloid leukemia, BCR-ABL1 negative (2); chronic myelomonocytic leukemia (6); monocytic leukemia (1); chronic myeloid leukemia (93); myeloid sarcoma (4); acute myeloid leukemia (198)
